# autosomal recessive intellectual developmental disorder 75

Organism: Rattus norvegicus
Source: Alliance of Genome Resources disease annotations
Evidence codes: IEA electronic annotation

An autosomal recessive intellectual developmental disorder that is characterized by global developmental delay apparent from infancy or early childhood and moderate to profoundly impaired intellectual development and that has material basis in homozygous mutation in the PIDD1 gene on chromosome 11p15.

Associated genes (1):
- Pidd1 (p53-induced death domain protein 1): implicated via orthology, IEA based on PIDD1 (Hsa)

Identifier: DOID:0081234
Synonyms: Intellectual Developmental Disorder, Autosomal Recessive 75, with Neuropsychiatric Features and Variant Lissencephaly; MRT75; PIDD1-ASSOCIATED NEURODEVELOPMENTAL DISORDER; PIDD1-related condition; PIDD1-related disorder
Parent terms: is a lissencephaly; is a autosomal recessive intellectual developmental disorder
